GO term: palmitic acid biosynthetic process
Species: Candida albicans SC5314
Database: Gene Ontology annotations
Description: The chemical reactions and pathways resulting in the formation of palmitic acid.
Identifier: GO:1900535
Parent terms: is a long-chain fatty acid biosynthetic process
Aspect: biological process
Evidence codes: IEA electronic annotation

Genes annotated directly (1):
- FAS2 (trifunctional fatty acid synthase subunit): acts upstream of or within, IEA
